Organism: Homo sapiens
Source: DIANA-TarBase v9

Targets supported by HITS-CLIP (7):
BRINP1, CCDC50, ENO2, ERBIN, MOB3B, RHPN2, SIK1

Targets supported by HITS-CLIP, sRNA-Seq (1):
CANX

Targets supported by PAR-CLIP (17):
ALOX5, CEP78, ENSG00000251357, EVI5, EXTL3, GTF2B, H2AC6, KLHL15, LCOR, MAMSTR, MAT2B, PCDH19, SSH2, TLE3, TMEM70, YAP1, ZNF217

Targets supported by PAR-CLIP, sRNA-Seq (14):
- CIB1 (calcium and integrin binding 1)
- DFFA (DNA fragmentation factor subunit alpha)
- GID8 (GID complex subunit 8 homolog)
- JPT1 (Jupiter microtubule associated homolog 1)
- MAZ (MYC associated zinc finger protein)
- MRPS2 (mitochondrial ribosomal protein S2)
- NKRF (NFKB repressing factor)
- NOMO1 (NODAL modulator 1)
- RPL37 (ribosomal protein L37)
- SCML1 (Scm polycomb group protein like 1)
- SRSF2 (serine and arginine rich splicing factor 2)
- TMED2 (transmembrane p24 trafficking protein 2)
- WASF1 (WASP family member 1)
- ZNF768 (zinc finger protein 768)

Targets supported by qCLASH (11):
DCP2, ESYT2, KLF6, LMNB2, MSH2, MT-CO1, NDUFS1, OTUD3, PCNP, RANBP2, TMEM121B

microRNA: hsa-miR-4284
